Set: mechanoreceptor cell
Species: Danio rerio
Database: FishEnrichr library Phenotype GeneRIF Predicted zscore
Set type: genes predicted for the term from their co-expression with genes already linked to it

Genes (84):
- abrab (actin binding Rho activating protein b)
- adgra2 (adhesion G protein-coupled receptor A2)
- adgrg6 (adhesion G protein-coupled receptor G6)
- amotl2a (angiomotin like 2a)
- and1 (actinodin1)
- and2 (actinodin2)
- angptl2b (angiopoietin like 2b)
- asb11 (ankyrin repeat and SOCS box containing 11)
- boc (BOC cell adhesion associated, oncogene regulated)
- brd2a (bromodomain containing 2a)
- ccnd1 (cyclin D1)
- cdon (cell adhesion associated, oncogene regulated)
- col12a1b (collagen, type XII, alpha 1b)
- col18a1a (collagen type XVIII alpha 1 chain a)
- col1a1a (collagen, type I, alpha 1a)
- col1a1b (collagen, type I, alpha 1b)
- col4a5 (collagen type IV alpha 5 chain)
- col4a6 (collagen, type IV, alpha 6)
- cxcr4a (C-X-C motif chemokine receptor 4a)
- disp1 (dispatched RND transporter family member 1)
- dkc1 (dyskerin pseudouridine synthase 1)
- ephb4a (eph receptor B4a)
- ephb4b (eph receptor B4b)
- etv4 (ETS variant transcription factor 4)
- fbln1 (fibulin 1)
- fbn3 (fibrillin 3)
- fgfr1a (fibroblast growth factor receptor 1a)
- fgfr2 (fibroblast growth factor receptor 2)
- fgfrl1b (fibroblast growth factor receptor like 1b)
- fras1 (Fraser extracellular matrix complex subunit 1)
- frem1b (Fras1 related extracellular matrix 1b)
- fzd2 (frizzled class receptor 2)
- fzd7a (frizzled class receptor 7a)
- fzd7b (frizzled class receptor 7b)
- gli1 (GLI family zinc finger 1)
- gli2a (GLI family zinc finger 2a)
- gli2b (GLI family zinc finger 2b)
- gpc4 (glypican 4)
- hapln1a (hyaluronan and proteoglycan link protein 1a)
- hes1 (hes family bHLH transcription factor 1)
- hey1 (hes related family bHLH transcription factor with YRPW motif 1)
- hmcn2 (hemicentin 2)
- id1 (inhibitor of DNA binding 1, HLH protein)
- igf2bp1 (insulin like growth factor 2 mRNA binding protein 1)
- itgav (integrin subunit alpha V)
- itgb1a (integrin subunit beta 1a)
- jag1b (jagged canonical Notch ligand 1b)
- kremen1 (kringle containing transmembrane protein 1)
- lama5 (laminin subunit alpha 5)
- lamb1a (laminin subunit beta 1a)
- ldb2a (LIM domain binding 2a)
- lfng (LFNG O-fucosylpeptide 3-beta-N-acetylglucosaminyltransferase)
- meis1b (Meis homeobox 1 b)
- mmp11a (matrix metallopeptidase 11a)
- nipblb (NIPBL cohesin loading factor b)
- nog2 (noggin 2)
- notch3 (notch receptor 3)
- nr2e1 (nuclear receptor subfamily 2, group E, member 1)
- nr2f1a (nuclear receptor subfamily 2, group F, member 1a)
- ntn2 (netrin 2)
- pcdh18b (protocadherin 18b)
- pdgfra (platelet-derived growth factor receptor, alpha polypeptide)
- pdgfrb (platelet-derived growth factor receptor, beta polypeptide)
- pou5f3 (POU domain, class 5, transcription factor 3)
- prdm5 (PR domain containing 5)
- ptch1 (patched 1)
- ptch2 (patched 2)
- sfrp1a (secreted frizzled-related protein 1a)
- sfrp2 (secreted frizzled-related protein 2)
- smo (smoothened, frizzled class receptor)
- snai1b (snail family zinc finger 1b)
- sox11a (SRY-box transcription factor 11a)
- sox5 (SRY-box transcription factor 5)
- sox9a (SRY-box transcription factor 9a)
- stm (starmaker)
- tcf3a (transcription factor 3a)
- tfap2a (transcription factor AP-2 alpha)
- tfap2c (transcription factor AP-2 gamma (activating enhancer binding protein 2 gamma))
- thbs4b (thrombospondin 4b)
- twist3 (twist3)
- vap (vascular associated protein)
- vclb (vinculin b)
- wnt5b (wingless-type MMTV integration site family, member 5b)
- yap1 (Yes1 associated transcriptional regulator)
